# 1,2-alpha-L-fucosidase activity

Organism: Arabidopsis thaliana
Source: Gene Ontology annotations
Aspect: molecular function
Evidence codes: IDA direct assay

Catalysis of the reaction: H2O + methyl-2-alpha-L-fucopyranosyl-beta-D-galactoside = L-fucose + methyl beta-D-galactoside.

Genes annotated directly (1):
- FUC95A (1,2-alpha-L-fucosidase): enables, IDA PMID:18495185

Identifier: GO:0047513
Parent terms: is a alpha-L-fucosidase activity
